Organism: Homo sapiens
Source: ChEA3 tissue library, upper GI
Content: genes co-expressed with the factor in samples of this tissue

Co-expressed genes (300):
POLRMT, ABR, EEF1A1P22, AMDHD1, LLGL2, CYP27A1, CAPN15, RAB6C, ATP8A2P3, GNAL, ESRRA, SOWAHA, RP11-618I10.1, TMEM270, MTERF2, ARHGEF10L, RP11-467I20.3, RILP, KCNA3, ATP2A3, ACSS2, TM4SF18, CDX1, USP35, DISP2,
ZNF511-PRAP1, CDX2, CATSPERQ, GBA2, TMEM238, DPP3, MYO1D, WNK2, TNRC18, AC017028.1, DGKQ, AC129492.1, ANKRD30BL, OR2A13P, H3-4, RP6-159A1.2, CHAT, MYO7B, AFAP1L1, RP11-364B14.3, GPT, KIFC2, ANKRD26P3, NOTCH1, RP5-1061H20.3,
TUBAL3, THEM6, FCGBP, RXFP4, CEP170B, SCAP, CLUH, CA7, GULOP, DUSP8P2, FKBP1AP2, NEU4, SNRNP70, RP11-43P8.2, MYH14, ZSWIM5, C17orf100, RP11-77K12.1, RP11-578F21.6, ACTL6B, WEE1, RP11-141C7.3, PCK1, KCNA6, MYL6BP1,
SDHDP2, AC005838.2, AC104073.1, ELOA2, SLC6A7, RBMXL3, GAL3ST2, RP11-47A17.2, RP11-697N18.2, RP11-434H6.2, RP11-382N13.3, PRB1, TMEM72, ZNF620, ALG1L8P, URAD, FOXE3, GSG1L, MUC2, NXPE1, EPPK1, CDC42EP3P1, RPS3P2, KB-1247B1.1, CTC-344H19.6,
ZNF965P, GRIN1, SPMAP2L, SPACA4, HIRAP1, CDHR1, LGALS4, GAPDHP64, SRD5A3P1, ABCG8, AC024060.1, PVRIG2P, ABITRAM, RP11-451H23.1, SHLD3, NPY4R, CPT1B, NXPE4, AJM1, DDI1, RNF25, CCDC92B, ANGPTL8, PRKAR2B, BCRP8,
SPIRE2, UGT1A9, SP8, RP11-95J11.1, TRBV29OR9-2, UBE2FP1, MLEC, RGMB, ATOH1, NRSN1, RP11-255H23.5, CHCHD4P4, FAM47A, RP11-823P9.3, RP11-241M13.2, DGKZP1, MROH1, UGT1A13P, PCDH8P1, USP19, AMN, ITIH3, RP11-1212A22.1, EPS8L3, LDHD,
RP11-172C16.5, RP11-766F14.2, HOXA11, CEACAM16, PROB1, RP5-998G20.1, TST, PARP12, RP11-15J10.9, RTL6, MEGF8, AC092384.1, RP11-148O7.2, MUC12, MMP15, MTF1, CSNK1D, RP11-1007J8.1, RP11-795J1.2, TNFRSF14, RP11-7G12.2, EFCC1, EIF4HP2, TYRO3P, RP11-328P23.3,
DADB-127H9.10, KIR3DS1, RP11-212F11.1, REPS2, SLC10A4, STUM, CTAGE14P, ABCA2, INTS1, RP11-346C16.2, DENND2B, RP11-10F11.4, RP11-77K12.7, GP9, RNPEPL1, PKD1P1, RP11-613E4.4, RP11-560G2.2, RP11-641C17.1, UBE3AP2, RP11-314N13.10, RP11-958N24.1, KCNJ9, OMP, MMGT1,
MTCO3P9, TFAP2E, YR211F11.2, CTD-3222D19.2, ZFHX3, LETM1P2, DIDO1, SIPA1L3, NRARP, AGGF1P6, AC018867.1, HTATSF1P2, CTD-2547E10.3, EIF4E3, PARD6A, SLC32A1, RP11-62C3.10, LRRC75B, RP11-343B22.2, RPL37P6, RAB19, ZBTB7A, MAPK8IP3, CTD-2012J19.1, ZZEF1,
AC104306.1, AC096649.1, SLC25A6P3, DNAAF5, RETNLB, RP11-172C16.4, VIPR1, AC114812.5, RP11-133K1.1, TNIP2, CFD, CTB-25J19.1, MUC5B, CCDC87, RP6-218J18.2, YTHDF1P1, ARHGEF16, CDSN, RP11-366L18.1, PRELID1P3, ALDH3A2, PHGR1, ADCY6, ZNF423, AIFM3,
PCDHA12, ZNF219, GAD1, MPRIP, MAB21L2, PADI2, GAS6, RP11-317B17.4, RP11-80H5.5, ZNRF2, CNOT12, OAZ2, HAND1, RP11-807H22.6, STK11, WFDC6, SCRIB, DAB2IP, RABL6, DTX2P1, HR, RP11-15E1.6, PDK3, NHERF4, KCNV2,
GUSBP8, CCNJP2, SNRPGP15, HOXC12, RP11-440E5.1, RP11-163O19.16, TEKTIP1, RP11-5A19.5, RP11-573M3.3, RP11-424M22.1, HNRNPUL2-BSCL2, MRFAP1L1, TSG101, RP11-12J10.3, IL17RE, AC024937.4, MYO9B, RIMS3, LRP10, RP11-443P15.2, CES3, GPR75-ASB3, SBF1, ATXN2, MGAT4B

Transcription factor: REPIN1 (replication initiator 1)
